Gene set: PMC9868253-Table2.XLSX-DEXSeqResults DM1-groupID DMPK
Species: Homo sapiens
Database: Enrichr library Rummagene kinases
Study: PMC9868253
Set type: gene sets mined from supplementary tables of open-access papers
Resource: https://rummagene.com/

Genes (1305):
AACS, AAMDC, ABCA1, ABCA6, ABCD3, ABI2, ABLIM1, ABLIM2, ACACB, ACADVL, ACAP2, ACOT11, ACOT8, ACOT9, ACSBG1, ACSF2, ACSS3, ACTA1, ACTN2, ACTN4, ACVR1, ACVR2A, ADAMTS2, ADD1, ADGRA2,
ADGRF3, ADGRV1, ADNP, ADPRHL1, ADSS1, AFDN, AGBL1, AGBL5, AGL, AGO1, AGPS, AGTPBP1, AHCYL1, AIFM1, AIMP1, AK2, AKAP1, AKAP9, AKNA, AKR1A1, AKT1, AKT2, AKTIP, ALDH1L1, ALDH5A1,
ALMS1, ALPK3, ANGPT1, ANK1, ANK2, ANK3, ANKH, ANKLE2, ANKRD10, ANKRD26, ANKRD27, ANKRD37, ANKRD9, ANXA4, ANXA6, AOX1, AP2A1, AP2B1, AP2M1, AP3D1, AP3M2, AP5M1, APBB1, APBB2, APIP,
APPL1, ARAP2, ARG2, ARHGAP10, ARHGAP12, ARHGAP21, ARHGAP28, ARHGAP5, ARHGEF10L, ARHGEF7, ARID5B, ARPP21, ARX, ASB15, ASB5, ASB6, ASB8, ASPH, ATCAY, ATF4, ATF7IP, ATG12, ATG16L2, ATP1A1, ATP1A4,
ATP2A1, ATP2A2, ATP2B1, ATP6V1D, ATP6V1H, ATP8A1, ATRX, ATXN2, AUTS2, BARD1, BCL2, BCL2L13, BCL7C, BCLAF3, BDNF, BDP1, BECN1, BEST1, BEST3, BICC1, BICD1, BICD2, BID, BIN1, BLCAP,
BLTP1, BLTP2, BOD1, BOD1L2, BOLA3, BOLL, BPGM, BRAF, BRD10, BRD4, BRF1, BTBD7, BTD, BTF3, BTNL9, C2CD3, CA14, CACNA1S, CACNA2D1, CACNA2D3, CACNB1, CACYBP, CALM1, CALM3, CALU,
CAMK2A, CAMK2B, CAMK2D, CAMK2G, CAMKMT, CAMTA1, CAPN2, CAPZB, CARM1, CARS2, CASKIN1, CASP8, CAST, CBX1, CCDC137, CCDC138, CCDC157, CCDC18, CCDC60, CCDC62, CCDC63, CCDC66, CCDC7, CCDC80, CCDC92,
CCDC93, CCNH, CCNI, CCR3, CCT7, CD36, CD47, CD55, CD99, CD99L2, CDC42BPA, CDC50B, CDC73, CDH2, CDIN1, CDIP1, CDK5RAP2, CDYL, CEBPG, CELF1, CELF2, CENPC, CEP128, CEP170, CEP295,
CEP44, CEP68, CEP72, CERS2, CERT1, CFL2, CHD6, CHPF, CHST9, CHTOP, CHUK, CIAO1, CIRBP, CISD2, CLASP1, CLASP2, CLCN1, CLCNKA, CLCNKB, CLIP1, CLK1, CLK3, CLNS1A, CLTB, CMAS,
CMC1, CMYA5, CNBD2, CNKSR2, CNOT7, CNTRL, COA6, COBL, COL28A1, COL6A6, COPZ2, COQ2, COQ6, CORO6, COXFA4L2, CPSF6, CRB2, CREB3L2, CREM, CRYAB, CSMD1, CSNK1D, CSNK2A1, CSNK2A3, CSTPP1,
CTIF, CTNNB1, CTSH, CUEDC1, CUX1, CYB561A3, CYB5R1, CYBC1, CYC1, CYP2J2, CYREN, DAAM2, DAB2IP, DAPK2, DAPP1, DARS1, DCAF10, DCAF6, DCDC2, DDA1, DDB1, DDX11, DDX11L8, DDX12P, DDX18,
DDX24, DDX59, DES, DESI1, DGKD, DGLUCY, DHCR24, DHRS1, DHRS3, DHRS4, DHRS4L1, DHRS4L2, DIAPH1, DIAPH2, DIO2, DIP2B, DISP1, DLEU7, DMAC2, DMD, DNAAF9, DNAH1, DNAH10, DNAH11, DNAH3,
DNAI4, DNAJB1, DNAJB2, DNAJB6, DNAJC13, DNAJC3, DNAJC8, DNAL1, DNASE1L1, DNASE2, DNM1L, DNM3, DNTTIP2, DOCK7, DOCK9, DPF2, DPH7, DPY19L3, DRC8, DST, DSTN, DTNA, DUSP7, DVL3, DYM,
DYNC1H1, DYNC2H1, DYNC2LI1, DYRK1A, DYRK2, E2F4, E2F5, EAF1, ECI1, ECPAS, EEF1D, EFCAB14, EFR3A, EFTUD2, EGFLAM, EHD1, EIF2AK3, EIF2B3, EIF2B5, EIF2D, EIF2S1, EIF3F, EIF4E2, EIF4G1, ELMOD2,
ELOF1, ELP1, ELP2, ELP4, EMC9, ENAH, ENDOV, ENO3, ENSA, ENTPD6, ENTREP1, EOLA1, EOLA2, EPC1, ERAP1, ERBB2, ERCC6, ERGIC1, ERICH1, ERN1, ESRRA, ESYT2, ETF1, ETFA, ETFRF1,
EWSR1, EXOC3, EXOC7, EXT1, EYA4, FABP7, FAHD1, FAM114A2, FAM133A, FAM133B, FAM13A, FAM13C, FAM151A, FAM169A, FAM184B, FANCC, FANCI, FANCM, FASTK, FASTKD1, FASTKD2, FAT1, FBRSL1, FBXO11, FBXO32,
FBXO34, FBXW11, FBXW4, FBXW5, FBXW8, FCGRT, FERMT2, FEZ2, FGD6, FGF13, FGGY, FH, FHL1, FHL2, FHL3, FHOD1, FILIP1, FKBP4, FLNC, FN1, FNDC5, FOXK2, FOXP2, FOXRED1, FRS2,
FTO, FUOM, FUS, FXR1, FXR2, FYB2, FYN, G3BP1, GADD45GIP1, GAK, GAPDH, GAPVD1, GART, GBF1, GDAP1, GGNBP2, GIN1, GIPC1, GIT2, GLG1, GLI3, GNAS, GOLGA4, GOLIM4, GOLM1,
GPAA1, GPATCH1, GPC1, GPCPD1, GPD1, GPM6B, GPNMB, GPR87, GPRC5B, GPSM2, GPT2, GPX3, GRAMD1B, GREB1L, GRIP2, GRK4, GRPEL2, GSAP, GSE1, GSTM3, GTF3A, GTF3C2, GTPBP1, GTPBP4, GUK1,
GULP1, HACD1, HBB, HBD, HBS1L, HDAC6, HDAC9, HDDC2, HEBP2, HECTD1, HECTD2, HECW1, HEMK2, HERC1, HERPUD1, HEXB, HGS, HIPK1, HK1, HMGB1, HMGCLL1, HMGXB4, HNRNPF, HNRNPH1, HNRNPH3,
HNRNPU, HP1BP3, HPS5, HSP90AB1, HSP90AB3P, HSPA12A, HSPBAP1, HSPG2, IARS1, IDH2, IDH3A, IDH3B, IFFO1, IFT27, IFT88, IGDCC4, IL3RA, ILF3, IMPA2, IMPDH2, INPP4A, INPP4B, INPP5K, INSR, IQCK,
IQSEC1, ISCU, ITGA3, ITGA7, ITGAE, ITGB1, ITPR1, ITSN1, JAK2, KANSL1L, KANTR, KARS1, KAT6A, KAT8, KAZALD1, KBTBD12, KBTBD2, KCNMA1, KCNT1, KDM2A, KDM2B, KDM4B, KDM5B, KDSR, KIAA0930,
KIAA1217, KIF13A, KIF15, KIF1C, KIF22, KIF24, KLHL21, KMT2C, KMT2E, KPNA4, KRI1, KTN1, KY, LAMP2, LCMT1, LCOR, LCORL, LDAF1, LDB3, LGMN, LIMCH1, LIMK1, LIMS1, LIN9, LLGL1,
LMO3, LMO4, LMOD1, LMTK2, LNX1, LONP2, LPIN1, LPP, LRIG3, LRP1, LRPPRC, LRRC28, LRRC7, LSG1, LSM5, LSS, LTBP3, LTO1, LUC7L, LYRM1, LYSMD4, MACF1, MACROH2A2, MAD2L2, MAFK,
MAGED2, MAGIX, MALSU1, MAN1A2, MAN2C1, MAP3K1, MAP3K11, MAP3K12, MAP3K20, MAP3K7CL, MAP4, MAP4K1, MAP4K4, MAP7D3, MAPK10, MAPK8IP3, MAPK9, MAPRE2, MAPT, MARCHF1, MARCHF6, MASP1, MATN2, MB, MBD1,
MBD5, MBNL1, MBNL2, MBOAT2, MCCC2, MCFD2, MDN1, ME2, MED12L, MED13, MED13L, MED21, MEF2C, MEF2D, MET, METAP2, METTL22, METTL25B, MFF, MFN2, MFSD8, MGA, MGAT1, MGST2, MGST3,
MIA3, MIB2, MIEN1, MIF4GD, MINDY3, MIOS, MIPOL1, MIX23, MKLN1, MKRN1, MKRN4P, MLF1, MLXIP, MMADHC, MMP14, MMP19, MMS19, MN1, MNMIP1, MORF4L1, MPDZ, MPI, MPPE1, MPRIP, MRAS,
MRPL27, MRPL35, MRPL37, MRPL52, MRPS11, MRPS14, MRPS15, MRPS22, MRPS25, MRPS33, MS4A6A, MS4A6E, MSI2, MSR1, MSRB1, MSRB2, MTCH2, MTCL1, MTF2, MTHFD2, MTHFSD, MTMR1, MTMR14, MTO1, MTR,
MVK, MXRA7, MYBBP1A, MYBPC1, MYH10, MYH11, MYH14, MYH3, MYH8, MYL2, MYL3, MYLK, MYLK2, MYO1B, MYO7B, MYO9A, MYOM1, MYOM2, MYOT, MYPN, MYRIP, NAA11, NAA30, NAF1, NARF,
NAT9, NAV2, NAXE, NBAS, NCAM1, NCAPD2, NCOA2, NCOR2, NDUFA10, NDUFA12, NDUFAF5, NDUFAF6, NDUFB6, NDUFB9, NDUFS4, NDUFS7, NDUFV3, NEB, NECAB3, NEDD4, NEDD9, NEK10, NEK9, NEMF, NEO1,
NET1, NEU3, NEXN, NFIX, NINJ2, NIPA2, NIPAL1, NIPBL, NIT2, NKIRAS1, NKIRAS2, NMRK1, NOLC1, NOP16, NPAS2, NPEPPS, NPHP1, NPLOC4, NR2C2, NR3C2, NRAP, NRBP1, NREP, NRG4, NSD1,
NT5C2, NT5DC2, NUDCD3, NUMA1, NUP205, NUP210L, OBSCN, OCIAD1, ODR4, OGA, OPA1, OSBP2, OSBPL2, OSBPL6, OTOGL, OXNAD1, P4HA2, PACSIN3, PAFAH1B2, PAK1, PALM2AKAP2, PALS2, PARD3, PATJ, PCCA,
PCM1, PCNX4, PDCD2, PDCD5, PDE4D, PDE4DIP, PDE5A, PDHX, PDLIM3, PDLIM5, PDLIM7, PDP1, PFKFB3, PFKL, PFKM, PGAP1, PGF, PGM2L1, PGP, PHF21A, PHF8, PHKA1, PHKA2, PHKB, PHLPP2,
PHTF2, PI4KB, PICALM, PIGL, PIGV, PJA1, PKD2L2, PKDCC, PKM, PKNOX2, PLA2G4C, PLAAT3, PLCE1, PLEC, PLEKHA1, PLPP7, PLXNA1, PMEPA1, PMFBP1, PNCK, PNISR, POFUT3, POGZ, POLA1, POLB,
POLD2, POLI, POLR1E, POLR2B, POLR2F, POLR2J, POLR2J2, POLR2J3, POSTN, PPARA, PPARGC1B, PPFIA1, PPFIA4, PPL, PPP1CA, PPP1CC, PPP1R15A, PPP1R2, PPP1R2B, PPP1R2P1, PPP1R9A, PPP2CB, PPP2R2A, PPP2R3A, PPP2R3B,
PPP2R5B, PPP3CB, PPP6R2, PRDM11, PREP, PREPL, PRKAG2, PRKAG3, PRKAR2B, PRKCZ, PROS1, PROX1, PRPF38A, PRRC2A, PRSS12, PRX, PSD, PSMA7, PSMB1, PSMC5, PSMD12, PSMD7, PSME4, PTAR1, PTCD3,
PTOV1, PTPN2, PTPN23, PTPN4, PTPRE, PTPRM, PTPRQ, PTS, PTTG1IP, PYGM, PYM1, QKI, QRICH1, RAB10, RAB4A, RABEP2, RABGAP1L, RADX, RAF1, RALGAPA1, RALGAPB, RANBP17, RANGAP1, RAP1B, RAP1BL,
RAPGEF1, RARB, RASA2, RASAL2, RASSF4, RBBP4, RBFOX1, RBFOX2, RBL1, RBM24, RBM25, RBM28, RBM33, RBX1, RCL1, RELL1, RER1, RETREG2, REV3L, RFC1, RFNG, RFTN1, RFX5, RGS6, RIC8B,
RICTOR, RIF1, RILP, RIMKLA, RMND1, RMP64, RNASEH2C, RNF121, RNF130, RNF220, RNLS, RNPS1, ROCK1, RP9, RPA1, RPA3, RPGRIP1L, RPL14, RPL30, RPL31, RPL37, RPL38, RPLP0, RPLP0P6, RPRD1A,
RPS15, RPS19, RPS23, RPS25, RPS27, RPS5, RPS6KA3, RPS6KB2, RPUSD4, RREB1, RRP12, RSAD1, RTCB, RTN2, RTN3, RTN4, RUFY1, RUSC1, RUVBL1, RWDD1, RYR1, S100A6, SACS, SAFB2, SAMD11,
SAMD14, SAMD4A, SAR1B, SATB2, SATL1, SBNO2, SCN1B, SCN5A, SCOC, SCRN3, SDHC, SEC11A, SEC13, SEC24B, SEC63, SECISBP2, SELENOI, SEMA4D, SEMA6C, SEPSECS, SEPTIN11, SERPINB6, SETD3, SETD4, SF1,
SF3B3, SGCE, SGSM1, SGTA, SH2B3, SH2D3C, SH3GLB2, SH3PXD2A, SH3RF2, SHISA4, SIRT2, SIRT3, SIVA1, SKIC8, SLAIN2, SLC11A2, SLC15A4, SLC16A1, SLC1A3, SLC25A13, SLC25A16, SLC25A17, SLC25A23, SLC25A37, SLC25A4,
SLC27A1, SLC2A8, SLC35F5, SLC38A10, SLC41A1, SLC41A3, SLC44A2, SLC4A4, SLC4A7, SLC7A2, SLC8A3, SLF2, SLIT3, SLMAP, SMARCA2, SMARCA5, SMARCD1, SMPD4, SMPDL3A, SMU1, SNAP25, SNF8, SNU13, SNX1, SNX17,
SNX25, SORBS1, SORT1, SPAG16, SPAG9, SPATA7, SPATS2L, SPDL1, SPG7, SPNS2, SPSB4, SPTAN1, SRL, SRRM1, SRRM2, SSH2, SSH3, SSU72, ST3GAL1, ST3GAL5, STAMBP, STAT2, STAT3, STK25, STK3,
STK40, STRIT1, STRN3, STYXL1, SUGP2, SUMF1, SVIL, SYNE1, SYNGR1, SYNPO, SYNPO2, SYPL2, SYTL2, TACC1, TACC2, TADA2B, TALDO1, TANC1, TANGO6, TAPT1, TARBP1, TARS3, TASP1, TBC1D1, TBC1D14,
TBC1D8, TBCD, TBL1XR1, TBX1, TCAIM, TCEA3, TCF4, TENM1, TESK1, TET1, TET2, TFIP11, TGFBR3, THRA, TIMM50, TINF2, TJAP1, TMEM108, TMEM11, TMEM131L, TMEM164, TMEM165, TMEM175, TMEM38A, TMEM38B,
TMEM39A, TMEM63B, TMEM8B, TMOD4, TMPRSS5, TMUB2, TMX3, TNIK, TNNI1, TNNT3, TNPO1, TNPO2, TOGARAM1, TOGARAM2, TOM1L1, TOM1L2, TOR1AIP2, TOR3A, TOX4, TP53BP1, TPD52L2, TPI1, TPM1, TPM2, TPRKB,
TRAK1, TRAPPC2L, TRAPPC6B, TRDN, TREH, TRIM17, TRIM55, TRIM69, TRIM7, TRIM72, TRIM8, TRIO, TRIP11, TRIP12, TRMT112, TRPS1, TRPT1, TSC2, TSC22D1, TSGA10, TSPAN3, TTC13, TTC27, TTC3, TTL,
TUBB6, TUBGCP2, TUBGCP3, TULP4, TUT4, TXNL1, TXNL4A, TYW1, TYW1B, UACA, UBA1, UBA2, UBA3, UBA52, UBAC2, UBC, UBE2D3, UBE2I, UBP1, UBR1, UBR3, UNC13B, UNC13C, UNKL, UPK3A,
UQCRB, UQCRC2, UQCRH, UQCRHL, URI1, UROS, USE1, USP24, USP33, USP36, USP37, USP53, USP54, UTP6, UTRN, UXS1, VAPA, VAPB, VCPKMT, VDAC3, VEGFA, VEZF1, VEZT, VILL, VLDLR,
VPS26C, VPS39, VPS8, WAPL, WBP4, WDFY3, WDR12, WDR13, WDR37, WDR75, WDR83, WIPF2, WIPF3, WIPI1, WNK1, WNT2B, WTAP, XCR1, XPNPEP1, XPO4, XPO6, YBX2, YBX3, YPEL1, YWHAB,
ZBED5, ZBTB44, ZC2HC1C, ZC3H14, ZC3H6, ZDHHC3, ZFC3H1, ZFTRAF1, ZFYVE21, ZMYM2, ZMYND8, ZNF124, ZNF136, ZNF142, ZNF266, ZNF267, ZNF287, ZNF292, ZNF383, ZNF385C, ZNF398, ZNF518B, ZNF532, ZNF561, ZNF562,
ZNF606, ZNF609, ZNF644, ZNF670, ZNHIT6
